Disease: Bone Tissue Neoplasms
Species: Rattus norvegicus
Database: Rat Genome Database disease ontology annotations
Description: Neoplasms composed of bony tissue, whether normal or of a soft tissue which has become ossified. The concept does not refer to neoplasms located in bones.
Identifier: DOID:9007603
Synonyms: bone tissue neoplasm; Bony Tissue Neoplasm; bony tissue neoplasms
Parent terms: is a Connective Tissue Neoplasms
Child terms with annotated genes: ossifying fibroma (2); osteosarcoma (76); bone giant cell tumor (1); Osteochondroma (11)
Evidence codes: ISO sequence orthology

Genes annotated directly (1):
- Grm1 (glutamate metabotropic receptor 1): ISO from CTD PMID:24658000

Further genes annotated to more specific terms (90):
Bcor Il6st Hspg2 Folr1 Dhfr Mthfr Men1 Plcb4 Mir328 Card11 Pth1r Ext2 Ext1 Mir130b Smarcal1 Grm4 Msh2 Rb1 Cdc5l Akap12 Pth Msh6 Ercc1 Egfr Egr1
Mir93 Gstp1 Met Taf15 Cplane1 Pten Topors Jun Nras Zw10 Efemp2 Ptbp1 Lzic Gstm3 Tp53 Ccnb3 Il3 Zmiz1 Mir494 Cyp3a2 Mmp2 Bmi1 Ezh2 Nfatc2 Vegfa
Chek2 Hsd17b10 Cxcr4 Phlda2 Lox Cited2 Runx2 Cep290 Rgs1 Sox2 Sirt1 Ddr1 Brd4 Myc Wt1 Kcnh1 Cbl Serpinf1 Hdac6 Pde4d Tsc2 E2f1 Mst1r Rfc1 Lifr
Pramex1 Apc Mir106b Esrra H3f3a Brca2 Eif2s1 Ptpn11 Ccng1 Gstm5 Nr1i2 Ptprb Cdc73 Kras Prdx2
